malonate-semialdehyde dehydrogenase (acetylating) activity (GO:0018478)
Mus musculus, miEAA, GO Annotations indirect mature

microRNAs (1):
mmu-miR-17-5p
